Organism: Homo sapiens
Source: ChEA3 tissue library, lung
Content: genes co-expressed with the factor in samples of this tissue

Co-expressed genes (300):
RP11-475E11.9, CDH10, CTD-2139B15.1, DDX12P, AC006538.4, HCG4P5, PITX3, OR10AE3P, PTCD3, AURKB, VAX2, DAP3, RP11-364B14.3, GBX2, RP11-49P4.7, RFPL4B, RP11-474G23.1, TCHH, SRSF2, AC005307.3, SEMA4D, RP11-109L13.5, KLF2P3, RP13-278H16.2, PMS2P1,
PEX12P1, CTB-60B18.22, BOLA2P1, TROAP, CALR3, WDR70, RTEL1, KHDC4, ADGRF3, DLX2, CTB-14A14.2, CDCA3, SACK1D, EXOSC3, AC006486.9, RPS6KB2, ABCC11, AC145212.1, RP5-862P8.3, CHTF18, RP11-977G19.10, RBM14-RBM4, AC004987.10, TAF13, UNCX,
GARIN5A, OR8B9P, ZNRF2P3, LRPPRC, KIF4B, RRM2, H2AC10P, CTD-2127O16.2, H2BC13, NOP2, WDR4, XXBAC-BPG246D15.9, H2AC3P, NR2E1, AF131216.1, DAMA-236L13.20, RP11-77K12.1, FGFBP3, GPHN, RCC1, PUS7, NUP43, SPMAP2L, MAP3K14, MECR,
AJM1, H4C16, MMP17, RRP7BP, RBM15, KCNC3, KCTD13, DHX37, CTPS1, ST7L, CTC-512J12.6, RP11-116O11.2, ACAD9, CDCA2, MAT2A, ITFG2, H2BC7, HTR1B, TEKT4P2, AC141586.5, POLR2A, PPAT, SRSF10, HOXD11, PDSS1,
CCDC137, PMS2P4, CCDC142, HNRNPA2B1, UFSP1, GJB7, ZNF852, MRPS30, RMND1, RAD51AP1, CROCCP2, NOP58, SERF1AP1, DNAJC11, C12orf57, PHOSPHO2, RP11-140C5.3, ATXN7L2, RP1-313L4.4, ADCK5, NPHP3-ACAD11, PAX3, FANCA, HJURP, RINT1,
PRPF38B, CT62, AC104532.2, RP11-243J16.8, RP1-169K13.3, NPTX2, CCR10, RP11-33B1.1, NOM1, PEX14, C19orf81, AC018712.2, DNAAF19, CDC6, DNAJA1, HAPLN2, RP11-22B23.1, WT1, DDX27, LNP1, RFC5, C5orf34, RAD54L, PSMD1, DBF4B,
EZH2, ZNF786, H4C3, IFT80, ANAPC7, H2BC15, TMEM217, RARRES2P8, TFPI2, RPS21, FAM86HP, FAM117A, METTL1, ARMH4, RP1-34B20.21, GAPDH, RNGTT, VSIG8, CRH, CLNS1A, MAGOHB, DCUN1D4, TRAIP, PUS1, EMG1,
CIP2A, RP11-20I23.3, POLR3B, FBF1, SMG5, H2AC11, CTD-3105H18.16, H3C8, RP11-613H2.3, RP11-196G11.1, PRPF18, CTD-2583A14.10, PHF20, RP11-96L14.8, GDF9, ID3, RAD1, HELLS, CENPVL3, ANGPTL6, DDN, RNF121, PMF1-BGLAP, RBM39, SYCP2L,
BUB1, KLF14, KCNK15, RBM19, ZNF280C, TPM3, RP11-53M11.5, FIGNL2, PPAN, SUV39H2, TGIF1, RRP9, NDOR1, RIOK1, NANOGNBP3, PMS2, TIGAR, FAHD2A, TAF2, NUP35, ISYNA1, MELK, RP11-1021N1.1, RP11-291O7.1, BRME1,
ZNF767P, RP11-446E24.4, ZNF586, TRAPPC14, H4C8, POLR1E, FAM86GP, MNAT1, UBE2C, USP39, GATA4, DDX5, DDX20, ACTR3B, CKS1B, MYBBP1A, ALG8, SART3, NAGS, TRMT11, TRIM37, IGF2BP3, PANK4, DISP3, GCFC2,
VIM, RP11-209A2.1, DDX31, PYDC2, PPIA, MORN1, DIAPH3, WRAP53, TFAP2A, GPR19, BRD8, DHDDS, CLSPN, ADRA2C, C1orf122, ERCC6L, FAM43B, RFC3, RP11-934B9.3, SRBD1, TMEM259, MATN1, H1-0, FBXO47, ANKRD63,
SDHAF4, NUP88, INO80B, C2orf69, MAGOH, PIBF1, SLC7A3, FOXL2, FLAD1, RP5-874C20.8, HNRNPAB, H2BC4, PPP6R3, CROCCP4, ABCB8, ZNF775, FAM222B, KREMEN2, THUMPD2, TEX11, RP11-262H14.5, NDUFC2-KCTD14, HROB, TRMT10C, H4C5

Transcription factor: SOX3 (SRY-box transcription factor 3)
